Organism: Rattus norvegicus
Source: Gene Ontology annotations
Aspect: biological process
Evidence codes: IEA electronic annotation; ISO sequence orthology

Genes annotated directly (3):
- Prkaa1 (protein kinase AMP-activated catalytic subunit alpha 1): involved in, IEA; ISO
- Igf2bp1 (insulin-like growth factor 2 mRNA binding protein 1): involved in, IEA; ISO
- Prkaa2 (protein kinase AMP-activated catalytic subunit alpha 2): involved in, ISO

Further genes annotated to more specific terms (9):
- Becn1 (beclin 1)
- Styxl1 (serine/threonine/tyrosine interacting-like 1)
- G3bp1
- Hif1a (hypoxia inducible factor 1 subunit alpha)
- Hsf1 (heat shock transcription factor 1)
- Caprin1 (cell cycle associated protein 1)
- Ubap2l (ubiquitin associated protein 2-like)
- Atg5 (autophagy related 5)
- Usp10 (ubiquitin specific peptidase 10)

GO term: regulation of cytoplasmic stress granule assembly
Any process that modulates the rate, frequency or extent of cytoplasmic stress granule assembly, the aggregation, arrangement and bonding together of proteins and RNA molecules to form a cytoplasmic stress granule.
Identifier: GO:0062028
Parent terms: is a regulation of organelle assembly
Regulates: regulates cytoplasmic stress granule assembly
Child terms with annotated genes: positive regulation of cytoplasmic stress granule assembly (6); negative regulation of cytoplasmic stress granule assembly (3)
